Organism: Homo sapiens
Source: Harmonizome dataset Pathway Commons Protein-Protein Interactions
Set type: interacting protein
Association: protein-protein associations from low-throughput or high-throughput protein-protein interaction data
Measurement: association by data aggregation

Genes (525):
MYO7B, ZFYVE1, CANX, COPB2, CDIPT, ERGIC1, CDK1, TRIM28, EFNA3, FNBP1L, SCFD1, MAPK1, IGLL1, RAP1GDS1, VTA1, CTNNB1, NRAS, PLA2G4B, VAMP8, TRAPPC4, SCAMP2, BAZ1B, AP2A1, EPS8L2, SHB,
PRKCD, AP1G1, DST, BAZ1A, SGK3, RACK1, ADRM1, AIDA, USH1C, FLNB, CD19, PHB1, SMC4, GNB1, SNX13, TSPAN14, RAB6A, PLEK2, NOTCH3, ANXA5, GOLPH3, ILKAP, RSU1, GPRC5A, CDC42,
VPS51, BCAP29, BLOC1S5, TLN1, RABEP1, RAB2A, GNA11, DIAPH1, WASF2, LGMN, UHRF1, KIF4A, NSF, PTK2, MSRB2, CLTA, GNAI2, RAP1A, RAB8A, AP1M2, KIF1A, SCARB2, DOCK6, TJP1, ANKRD11,
RIMS1, EIF2B4, VPS35, AGK, EPS8, PIK3R1, GOPC, PDCD6IP, DTX1, SCAMP3, LIN7C, DYNC1I2, EIF2B1, LRP10, ARHGAP8, DCTN2, LCK, RAB21, EIF2D, CALR, VAMP3, RAB1A, VPS25, STX12, CKAP5,
GALK1, VPS26A, SLC25A33, IQGAP1, RABL6, MARK2, CHP1, STX3, RACGAP1, KLC4, RSF1, PITPNA, KIF5B, BLOC1S6, ATP6V1C2, DGKK, JUP, STX17, DGKQ, DCTN3, HLA-C, ATP6V1G1, ANXA2, AHNAK, RANGAP1,
SMC3, CDH2, GRB2, GNAI3, RAB9A, PRAF2, RAB43, EFNA4, EPHA2, RHOT2, ATP6V1E1, RAB14, CISD2, IGSF8, RIF1, PPP5C, NSMCE3, SNX14, RRAS2, ARCN1, CNPY3, CCND1, LRCH4, RAB11B, EHD1,
PLEKHA5, STX4, PRKAR2A, VAV2, SNX5, SNX3, PDIA3, PDCD4, JAK1, AP3D1, AP2B1, VAPA, VPS36, DYNC1H1, GOLIM4, COG3, TJP2, CPNE1, CFL1, FBXO6, SCFD2, KLC2, RAB3GAP1, FRMPD3, UBA52,
ARL2, RANBP17, EXOC7, ATP6V0C, NOTCH4, EIF2B3, SNF8, STX16, SCP2, ARL1, ZWINT, RALA, ANXA9, HTT, FLOT1, TMED10, BCAP31, GSK3B, SNX12, DNM2, MYH9, HLA-DRB1, MAPRE1, USP9X, PPP1CB,
NOTCH1, RAB17, PLEKHF2, ELMO3, COPB1, EFNA1, ARL6IP1, ARHGEF10L, RAC1, BCCIP, MAD2L1, PHB2, RAB18, SYK, CAB39, KIF2A, WASHC2A, EXOC3, ANXA1, ITGB1, VPS18, SEPTIN9, SEPTIN2, PSEN1, DIDO1,
NRF1, TAP2, PIN1, RABL3, UCHL3, HLA-A, RAN, DUSP3, ARHGAP35, MTOR, ATP6V1C1, CHD4, SMAD2, IQGAP2, STAG1, RAB33B, ZFPL1, VTI1A, VAC14, CHMP5, CSNK2A2, ACTN4, STX5, SPECC1L, SYNE2,
AXL, VPS4A, PLEKHG3, STEAP3, CDK5, TLN2, DNMBP, SEPTIN8, STXBP2, NUDC, IPCEF1, CADPS2, PTP4A1, STX18, VPS16, CCDC50, NAPG, SLC44A1, SNX1, CDK4, TPX2, MAP2K4, PLS1, TRAPPC3, PITPNB,
SEL1L, MYOF, ATP6V1B2, PIK3C2B, PLIN3, ZW10, PTGFRN, SNX2, EIF2B2, MAPKAPK3, SEC61A1, TAGLN2, CD9, EXOC1, ERGIC3, STARD5, ULK3, ARAP1, CHMP1B, HGS, SIGMAR1, RALB, TEC, JAG1, PDCD6,
EHD4, EXOC2, PTPN1, CHD3, EPS8L3, PPP1R9B, EGF, SPTBN1, STAMBPL1, MCM2, VPS33B, SACM1L, SNX4, ANXA11, RAB13, ZWILCH, HOOK1, SH3D19, EXOC6, MAPK8, MAPK14, PPM1A, PDS5B, RTN3, VIPAS39,
VASP, CDC5L, VPS4B, RANBP1, TM9SF1, PDS5A, CASK, COPG1, MAPK3, RAB7A, PLEKHA7, RAP2B, MAPK7, PLEKHA2, SEPTIN14, PPP1R7, SEPTIN10, STOML2, COPZ1, DLL4, DYNC1LI2, VPS37B, RMND1, USE1, DAAM1,
UBB, KIFC1, HCFC1, AR, COL17A1, TOM1, CHMP2A, UBC, CNN2, RHOA, TFRC, FGD4, RAB35, CD63, RHOT1, XPO7, MAPK8IP3, CDH1, GNAI1, VPS33A, LAMP1, RAB10, TNFAIP8, RBX1, TP53BP2,
PRKAG1, ERLIN1, KLC1, PPP4R3A, EXOC8, CPNE3, RAPGEF4, EXOC4, VAMP7, NRBP1, STARD10, EFNA2, APP, CENPV, EPB41L2, RABAC1, RPS27A, IQGAP3, VPS28, RAB19, COPE, CTNNA1, TAP1, LGR5, SEC22B,
DOCK1, DLL1, SEC61B, PPP1CA, COG4, ITGA6, ARL8A, EIF2B5, OSBPL10, GOSR1, SEC23A, EXOC5, USP8, GNAS, SEC31A, SWAP70, TXLNG, ARF1, PLA2G4A, CSNK1A1, GDI2, CD81, PPP2CA, ECSIT, SFT2D3,
SEPTIN7, VPS29, TSPAN9, ATP6V0D1, AKT1S1, SNAP23, MAP2K3, TBC1D4, SMAD4, RAB5A, RAB5C, SYNJ2BP, CACYBP, URGCP, ABR, HSPA1B, GAA, XPO4, VAPB, SAR1A, DOCK5, RHEB, GRIPAP1, ERLIN2, ATM,
RASL11A, NUP50, RAB5B, MCAM, UNC93B1, GBF1, RAB23, GOSR2, TRRAP, NOTCH2, PLEC, RPS6KA5, STAT3, TGFA, ATP6V1H, ANXA4, LMO7, EPHA3, SLC30A9, OR4S2, BIN1, ATG5, PXN, ASPSCR1, KIF20B,
ACOT11, ACAP2, SCAMP1, ATG7, SMC1A, PDIA6, SNPH, PGAM5, JAG2, CLTC, GLYR1, BET1, SLC3A2, GIGYF2, SDF4, PKN2, ATP6V1D, PLEKHH1, ANXA7, STAM, PRKAB1, MOSPD2, SMC2, COMMD3, ANXA3,
SEPTIN11, SKP1, ATP6V1A, SUMO1, WASL, TXLNA, CTNND1, IST1, ASAH1, NIBAN2, RINT1, MVP, ANXA6, OSBP, NCAPG, TRIM24, STXBP3, CHMP1A, CDC42BPB, XPOT, STAT1, MME, PRKDC, ARF4, EFNA5

Gene list: ADAM10
ADAM metallopeptidase domain 10. Members of the ADAM family are cell surface proteins with a unique structure possessing both potential adhesion and protease domains. This gene encodes and ADAM family member that cleaves many proteins including TNF-alpha and E-cadherin. [provided by RefSeq, Jul 2008] (NCBI Entrez Gene Database, 102)
Link: http://www.ncbi.nlm.nih.gov/gene/102
